# porokeratosis 9, multiple types

Organism: Homo sapiens
Source: GenCC gene-disease validity submissions

Genes (1):
- FDPS (farnesyl diphosphate synthase): moderate (autosomal dominant, Ambry Genetics); strong (autosomal dominant, Genomics England PanelApp); strong (autosomal dominant, Labcorp Genetics (formerly Invitae)) PMID:26202976; moderate (autosomal dominant, G2P) PMID:28777842

Identifier: MONDO:0014713
